# RO0317511-000

Organism: Homo sapiens
Source: Probes & Drugs

Targets (15):
- CAMK1G (calcium/calmodulin dependent protein kinase IG): inhibitor; biochemical pActivity 6.21
- CDKL5 (cyclin dependent kinase like 5): inhibitor; biochemical pActivity 5.74
- CLK1 (CDC like kinase 1): inhibitor; biochemical pActivity 6.09
- CLK2 (CDC like kinase 2): inhibitor; biochemical pActivity 6.41
- GSK3A (glycogen synthase kinase 3 alpha): inhibitor; biochemical pActivity 6.65
- GSK3B (glycogen synthase kinase 3 beta): inhibitor; biochemical pActivity 6.71
- PRKACA (protein kinase cAMP-activated catalytic subunit alpha): biochemical pActivity 4.84
- PRKCA (protein kinase C alpha): inhibitor; biochemical pActivity 5.94
- PRKCB (protein kinase C beta): biochemical pActivity 6.8
- PRKCD (protein kinase C delta): inhibitor; biochemical pActivity 5.99
- PRKCE (protein kinase C epsilon): biochemical pActivity 6.8
- PRKCG (protein kinase C gamma): biochemical pActivity 6.51
- PRKCH (protein kinase C eta): biochemical pActivity 6.8
- PRKCQ (protein kinase C theta): biochemical pActivity 6.8
- PRKCZ (protein kinase C zeta): biochemical pActivity 6.8
